Gene list: NTRK1
Species: Homo sapiens
Database: Harmonizome dataset KEA Substrates of Kinases
Description: neurotrophic tyrosine kinase, receptor, type 1. This gene encodes a member of the neurotrophic tyrosine kinase receptor (NTKR) family. This kinase is a membrane-bound receptor that, upon neurotrophin binding, phosphorylates itself and members of the MAPK pathway. The presence of this kinase leads to cell differentiation and may play a role in specifying sensory neuron subtypes. Mutations in this gene have been associated with congenital insensitivity to pain, anhidrosis, self-mutilating behavior, mental retardation and cancer. Alternate transcriptional splice variants of this gene have been found, but only three have been characterized to date. [provided by RefSeq, Jul 2008] (NCBI Entrez Gene Database, 4914)
Link: http://www.ncbi.nlm.nih.gov/gene/4914
Set type: kinase
Association: substrate-kinase associations from low-throughput or high-throughput phosphoproteomics data
Measurement: association by data aggregation

Genes (10):
- ABL1 (ABL proto-oncogene 1, non-receptor tyrosine kinase)
- APP (amyloid beta precursor protein)
- CHN1 (chimerin 1)
- MAPK3 (mitogen-activated protein kinase 3)
- NTRK1 (neurotrophic receptor tyrosine kinase 1)
- PIK3CA (phosphatidylinositol-4,5-bisphosphate 3-kinase catalytic subunit alpha)
- RASGRF1 (Ras protein specific guanine nucleotide releasing factor 1)
- SHC1 (SHC adaptor protein 1)
- SHC2 (SHC adaptor protein 2)
- SHC3 (SHC adaptor protein 3)
